Gene set: Arteriovenous hemangioma
Species: Homo sapiens
Database: Enrichr library DisGeNET
Set type: genes associated with a disease
Resource: https://www.disgenet.org

Genes (37):
ACVRL1, ANGPT2, ANGPTL4, APOE, BDNF, ENG, EPHB4, ETS1, FOXC2, GJA5, ICAM1, IFNG, IL1B, IL6, INHBE, MAP2, MAP2K1, MGP, MIR137, MIR195, MMP3, MYB, NOTCH1, NOTCH3, NR2F2,
PDGFD, PTEN, RASA1, SLPI, SMAD4, SOX17, TEK, TGFBR1, TMEM100, TNF, VEGFA, VPS51
